Malic enzymes (MEN)
Drosophila melanogaster, FlyBase gene groups

Identifier: FBgg0001711
Parent terms: subgroup of Malate dehydrogenases (MDH)

Members (5):
- Men-b (Malic enzyme b)
- Menl-2 (Malic enzyme like-2)
- Menl-1 (Malic enzyme like-1)
- Men (Malic enzyme)
- CG7848 (uncharacterized protein)
